Organism: Homo sapiens
Source: Harmonizome dataset GO Biological Process Annotations 2015
Set type: biological process

Genes (75):
CCL3, CCL5, CCNH, CCNT1, CDK7, CDK9, CHD1, CTDP1, ELL, ELOA, ELOB, ELOC, EP300, ERCC2, ERCC3, GTF2F1, GTF2F2, GTF2H1, GTF2H3, GTF2H4, HDAC1, HMGA2, HPN, IFITM3, INPP5K,
JUN, LEF1, MDFIC, MID2, MNAT1, NCBP1, NCBP2, NELFA, NELFB, NELFCD, NELFE, PFN1, POLR2A, POLR2B, POLR2C, POLR2D, POLR2E, POLR2F, POLR2G, POLR2H, POLR2I, POLR2J, POLR2K, POLR2L, POU2F3,
REST, RSF1, SMARCA4, SMARCB1, SNW1, SP1, SSRP1, SUPT16H, SUPT4H1, SUPT5H, TAF11, TARBP2, TARDBP, TCEA1, TFAP4, TRIM11, TRIM13, TRIM14, TRIM21, TRIM27, TRIM31, TRIM32, TRIM62, TRIM8, ZNF639

Gene set: regulation of viral transcription
Any process that modulates the frequency, rate or extent of the transcription of the viral genome. (Gene Ontology, GO_0046782)
Link: http://amigo.geneontology.org/amigo/term/GO:0046782
